Transcription factor: MET32 (Met32p)
Organism: Saccharomyces cerevisiae
Source: TFLink, small- and large-scale evidence

Targets (4241):
CHS7, MSR1, CLG1, SEC53, URA10, PPH21, DUR3, SND1, VHS2, PEX32, ACA1, VTH1, UFE1, AZF1, RTA1, BCP1, MVB12, VPS25, SNA2, CDC43, RTS2, SPT16, BET2, LRP1, RPL12A,
PUF2, TY2A-DR2, IES2, PUS5, CPR4, TY1B-ER1, PAC11, ARC1, PMP1, GET3, MDG1, CIS3, SPP2, NUP57, NAR1, RPC53, TPO2, RTT101, POB3, ROK1, NOG1, SRT1, CTF4, SSY1, MOB2,
COQ3, KAP120, OM45, LEU1, VAN1, NUC1, HXT13, GIP2, MEK1, RPN14, RPL42B, BCK2, SAM37, PHO4, UBP9, HNT2, APM3, EST1, CHO1, ASN1, LAG1, GOR1, MEC3, NUG1, VRG4,
MET3, DOS2, EPS1, ECM10, MHT1, SGT2, PHO12, YNG2, GIS2, YAP5, GTR2, HIS5, MCR1, IMD4, SRP14, SNX3, ENO1, SHE1, CLN3, YFH1, MPC2, MRL1, SUT1, CAP1, GTT2,
MCX1, NAT1, INO2, PNG1, PRK1, VFA1, MAL11, RPF1, CBK1, ASH1, TRM13, ERG6, BUD19, TMN2, RPI1, RAS1, DNA2, SMF3, DUT1, PHO84, MRP10, PRP9, PSR1, PRP21, SNO4,
SLY1, IRA1, RRG9, ATG22, GSY2, AIM29, ALD2, MET32, FRE2, TRM11, FRA1, EFT1, BUB2, SSE2, COG5, FMC1, SRP1, BSC5, MKT1, EDC2, RPT3, TIM44, RFA2, TOS8, NUP120,
REC107, HSP42, TTI1, NDC80, RAD61, TY4B-P, SFH5, MRS3, MRI1, CIK1, RPL26B, IFA38, SEC8, COX11, TOF2, ELC1, MFA1, MIM1, GIS3, TDA2, RMD1, RCE1, TAF10, SCS7, KRS1,
MSS116, THS1, RPL12B, MUK1, MPT5, MGM101, SHE3, GEP5, FPR1, EMC5, THR1, THI20, MIH1, RPF2, TMA46, CLD1, RRN11, ERF2, SVS1, BIO4, UBC9, MEH1, SET2, PEP7, PGA3,
NDE1, PDR17, TMA23, TY1B-DR5, YPS3, PEX19, MNN1, TY1A-LR3, RTT106, NMD3, MET10, GDT1, LDH1, AGP1, ESL1, KRE6, CKB2, GIS1, RPS17B, SYG1, GGA2, SLX1, ASR1, GSM1, MPS3,
SNA3, IWR1, FAS1, MAD1, TOM7, AQY2, MSL5, TY2A-F, COR1, MLP2, PSF3, RAD59, KSS1, XRN1, TIP41, URN1, SNZ3, ATP12, FRS1, SGF29, DON1, ERG1, PRE1, UME6, OSH2,
RAD3, BCS1, BUD9, TY2B-OR2, NUP133, TFG1, TFC4, EFM3, IPI1, STB1, SSQ1, XDJ1, SPS18, DCS2, YRF1-6, GLN4, ISF1, POL3, BUL1, COG7, DUG3, HSV2, LSB6, UTP18, CDC4,
BNS1, PBN1, PAB1, SER1, BEM2, MED4, SMI1, MRM1, GAL4, RAD7, PAU19, GPI12, RQC1, HXT10, ROM2, CMK1, BSP1, ATG16, TRM1, OCA5, SMC3, CTM1, ORT1, GAL7, YSH1,
POM152, YTA12, TRP3, RPL41A, NBP1, JSN1, HXT14, BBP1, OSW1, TOR1, ECL1, NPR1, NSP1, EFR3, TIM11, TEA1, ADH5, OKP1, VIK1, RVS167, ERG13, GUD1, ENV7, MRPL35, SRB5,
CHL1, GAL1, YOS9, GPI17, RPL43A, CLB5, DPS1, DED81, ZRC1, GRR1, PHO8, YFT2, VTC3, HXT15, PRP31, IVY1, FYV4, THI22, PRM2, CSE2, DFG10, TUB1, YML6, DPH2, REC102,
GCD2, GLG1, ICT1, CAB5, RNH1, NPT1, RSM26, SEC31, SPT15, SAT4, ALG5, PLB3, ASF1, RPP1B, APT2, ZDS2, QCR9, SAC7, PHA2, ANT1, COF1, INP52, RTC4, FOL3, BUD30,
YRF1-3, ADK1, MUM3, CBF2, FMP46, PRS2, MST27, ADP1, GUP2, DDI2, GAS5, PPA2, YOX1, PDH1, APL4, POL2, FZO1, TMS1, THO1, HIT1, PAU15, GUA1, MRPL25, RRP46, HDA3,
RTS3, RSC6, NFT1, RDL2, BDS1, CPT1, CLB3, TY1A-PL, BIR1, PAU12, GPB2, UTP30, TY2A-GR2, ATG18, GPD1, CEM1, TPN1, CDS1, MNN9, MSS2, ECM23, GDE1, PAU22, NBP35, MRPS16,
UBP12, SSU1, PMA2, FSH3, AAD15, LSM1, VPS65, PPG1, NUM1, RRP8, JJJ2, ISY1, IZH4, TY1A-OR, ECM13, QRI1, RNR1, GCD6, RIB2, SDC1, RRN5, URB2, TSA1, TMT1, IPP1,
MCM16, TY1A-MR1, RRT5, SNF5, PHS1, RUP1, PRY3, RRB1, EMC2, TDA4, PTK2, CTF18, FUS3, TDH3, SNF1, GEP7, LSC1, RPL23A, MRN1, GFD1, AVT6, ROD1, GCV1, MSN1, RPN4,
LSM3, BRX1, PTK1, SPE1, DRE2, MRP49, TY1B-GR1, RRP45, PAN2, ACB1, SAE3, LCB5, UBS1, STM1, NEJ1, CSM4, SOK2, MET28, KNS1, PUS1, GAT1, COX17, TEF4, RIM11, SPO22,
TY1B-OL, PEF1, STS1, GPP2, GET1, URA7, MRPS17, MUS81, SFT1, YGP1, BCY1, YEA6, ARP2, UBC6, NRG1, SUI2, BIM1, RIM4, SNF2, SFA1, RPC37, MSF1, RPT2, UTP23, TIM23,
PRP11, CDD1, SWM2, MGR1, SKI3, CDC12, RTT102, NOP12, STF2, VAM3, MDH1, HPF1, SCM3, HXT2, PER33, EXG1, TOP3, MGT1, HSP32, RPL36A, SUL1, ACT1, BNI1, ISW2, CTF19,
GPX1, RPS28A, ECT1, CCP1, TIF4632, RTP1, DNM1, ATG2, COX5A, CUP1-2, ABP140, TVP23, NUD1, MRPL27, LTV1, MET16, PIN3, SLM3, COX23, NUF2, FAA1, HOS1, MRPL37, EAF1, GNP1,
PGI1, SWP82, ZPR1, PEP1, SRB7, SAM1, COA4, OMA1, HMS1, TAD1, ULP1, MTM1, ADR1, SKI7, LAP2, SKI8, PDC6, YLH47, UBC12, GLO1, YUH1, MAK3, VPS75, DBP8, SGT1,
MRPL17, HEF3, SCS2, ERG4, HIS7, RPS19B, ILV1, GCY1, SEC5, SIT1, GRE3, AAD10, NAB2, NIT1, NHP10, RRD2, NRG2, PRM7, CEP3, SRC1, TSR1, ORM2, BEM4, ZRG8, MEF2,
RNH70, CMC1, RPS6A, PRT1, KRE29, PBI2, RSM27, PRP39, NSG2, MBA1, TKL2, EOS1, ART5, PMI40, ATF2, CDC6, NUP145, HPA2, PAU18, PDS5, SOF1, POT1, LYP1, APA1, PAM16,
TFB1, SCP160, TRS120, SIR3, ATG13, KAR9, KTR1, SSL1, MMM1, SNU13, HSP60, SXM1, CHA4, MSC2, ATG7, ACF2, ETP1, MMS22, APJ1, MON1, YTP1, RRI1, ORC5, RAV2, TIM22,
REV1, TMA10, RHO5, CUS1, CYT1, RPS14A, ACF4, YIM1, MYO4, RSE1, FUR1, YCK2, STU1, AOS1, ALG6, HDA2, KCC4, OXA1, YKE2, NSE1, HBS1, ZIP2, MET6, GTB1, HOP2,
RNR2, COX14, FMP45, FPR3, CSE1, ARC40, GEX1, PIC2, ESC2, NMA2, BTN2, YEN1, SWT21, RAD28, DLD2, MCM21, YRA2, VID22, EMC1, FRE7, TOM40, RNH201, RCK2, YUR1, SWI6,
PSY3, RPS4B, MET13, PDR5, TOM22, RAM2, GVP36, KIN2, PLM2, TY1A-ML2, ALG9, RPP0, MATALPHA1, ATP20, MCH2, HRI1, BUD3, POS5, CCE1, TY2A-C, GAT3, RER1, HSP31, YPT10, TRZ1,
SUC2, MET17, ARE1, RCL1, SLC1, MKS1, ATP4, PET20, OST6, MTQ2, SLD2, DAT1, RPP2A, DSE3, ALO1, NAM8, SNP1, RAT1, NIT2, PMA1, MCH5, YRR1, MDJ2, PTC1, COX5B,
RPL16A, TOS4, SMD2, ISA2, MAK11, TY1A-OL, OLI1, MET31, CNB1, MSH2, COG2, SIA1, YAP1, PYK2, PPT1, CLN1, LPD1, GOS1, MRPL20, MTO1, ATP18, PXL1, CPD1, APC4, RIM2,
SDS22, HKR1, PBP1, BDF1, SWD3, LIP1, PXA2, AVT1, PEX34, FMN1, GIP3, RGI2, SLH1, TRL1, RIB4, SGA1, GON7, ATG20, PCL5, VID30, LCL1, PIR5, ACO2, HCA4, DFG16,
MLP1, OAC1, CYC8, CPR6, RSM10, SOP4, IZH2, RPS21B, MRS6, GSP1, LST4, TMA108, ARX1, GUK1, MPP10, YKT6, VPS64, DNF1, GYP1, CRS5, RPS22B, UBA3, FAF1, MET1, SHE10,
SFL1, LSM6, PUS9, HOS4, VAM6, EMI1, SEC4, QCR6, MUP1, EXO1, STB2, RKI1, PAN6, SUA7, WTM2, CCC1, TY3A-G, YNK1, FDC1, RPS22A, OLE1, VPS73, LAS1, NOP1, SRP68,
APL2, TPA1, VMA7, RPL22A, DDC1, DAM1, ATG27, PKH1, RRP42, RRT1, TYW1, PCL2, YEF3, RMA1, EAR1, SIP1, HIS3, CUP9, MUP3, PDX1, RMD8, RPH1, SCT1, CDC60, MNN10,
RMR1, CLA4, PML39, ALD5, THI21, WHI5, NEO1, YDJ1, TIF11, ENV11, TLD1, NNF1, NSA1, DBP5, DBF20, IPL1, ARO9, PAU21, PDR11, RMD6, EAF7, HIF1, EAF5, GRX6, DDR2,
PPT2, DOC1, NAN1, TIS11, BOI2, MDV1, RNH202, SUR2, TRP4, MRPS8, TDA11, PRP38, DGR2, SEC1, HOM2, SAS5, HIS4, DID4, SPP1, CDC11, YRF1-4, UIP5, PSA1, PIG2, PXA1,
DEF1, SUR1, SSN3, MRK1, SPC2, GID8, YPT6, URA1, RSC9, MTC1, MDM30, PAU17, ARO1, ENT2, TY1B-DR3, RSP5, RPN12, ZRG17, SNO2, ARR1, GLN3, RQC2, CIC1, ECO1, MFT1,
RNP1, SFI1, SNN1, REV7, HLJ1, EMI2, RTT10, MCM1, SWC4, SIP5, REI1, MRE11, YPR1, PRP2, REX2, FMP25, SEN1, FCY22, ANS1, RPS25B, TYR1, AIM24, GYP5, HUR1, HAL1,
PTP3, COX18, MCH4, GTO1, AAC1, ERV2, VPS36, SWC5, ECM9, ASG1, TOM1, UBP6, TDA6, DCD1, SAG1, UBX3, PEX21, YIG1, PIB2, VTS1, RPL35B, IRC8, SIP18, CDC3, ENT1,
DOT5, RPN11, HIS1, RMP1, SLM1, MPH2, PFY1, RAD24, GMC1, NGL2, YAR1, APN1, BTT1, STT3, HXT8, BLI1, ILV2, CBP3, REC104, PIH1, ILV3, KIP3, IXR1, YAP6, MED2,
DSS1, ALE1, SOD1, VPS16, APM2, SNU23, PSD1, YPS6, ATG36, DAL81, RTC1, TFC7, RRP40, GPX2, VPS62, BRE5, RPS8B, MET7, HMX1, HOL1, PGM1, BLM10, FAP1, RRT12, EFB1,
DIP5, AIM36, EFM6, GPA1, POF1, TY1A-JR1, IBD2, PTC7, HUB1, HRK1, GCR2, GCN20, TIF35, GLE1, BIO2, LOS1, UTR2, LOT5, MGS1, TY1A-DR2, IMP2', TIM17, MTF2, HSP78, QCR8,
CDC20, SEC15, ERG10, SCS3, PPM1, GCD1, RAD33, CIR2, NEM1, LNP1, MED11, HRR25, SSA2, PRP46, PAP2, TIM54, SPE4, EXO70, NDT80, PAM1, TY1A-LR2, AMS1, TAF14, TEM1, ESC8,
NQM1, SAM35, SEC66, SNT1, CDC5, NAM9, SNO3, SRY1, DPB4, DXO1, SOL4, SCC4, AZR1, HMG1, SKI2, DSE2, MRPL7, CDC45, GAA1, RPS4A, NNT1, NUP159, TPM2, MET8, MNN11,
TIF5, SBE2, YPT35, INP51, TPO1, STI1, HSP150, AGA2, SPC34, ATG33, RAD23, HEM25, HAT1, PPZ1, FHL1, ERG5, SNF6, SPT10, MPP6, SML1, ELP4, THI74, CPR5, TY2B-C, OST5,
KEL2, RFU1, PCL10, DFG5, GDH1, RPL11A, GUF1, LYS14, APQ12, PAU3, MRF1, GPM2, HAM1, PAU6, BSC4, RAD10, PUT4, PML1, HRT1, NPL3, IQG1, SSN8, NUP100, PBP2, UTP10,
YTA6, SMM1, POL32, PRC1, ERG8, MON2, RGS2, DAP2, KHA1, EAF6, CDC48, SHQ1, RGC1, SIR4, MAK21, GET2, IST1, RFC1, HCM1, RAI1, RRT14, ARN1, CWC22, DAL82, RSC8,
FRE5, RCO1, MOG1, PMT4, COQ10, IES6, MRX12, PET494, GAR1, XBP1, CQD2, PAU11, PYC1, EFM4, ICS3, SEO1, RPS16B, YPI1, BNA7, IRC24, MET12, PEX18, TIM21, ATR1, TAF3,
NTE1, VPS63, APC9, PAU23, TDA7, THI80, SMP1, ZRT3, NIP1, CLN2, SRB4, RAD14, ERP6, RGD2, GAL10, ITT1, AVT7, PSP2, ATP11, AAP1, PAI3, RPN13, AYT1, PRM4, CAX4,
CAB3, MSH1, SRS2, COQ2, SDH5, ZAP1, SHO1, TFA1, RTG2, ADO1, SQS1, CTR3, TY2A-DR3, DIF1, ACP1, CAF4, GPN2, PDR1, DIA2, TY1B-ER2, TPP1, AGP3, MNL1, TRP2, SLG1,
LAC1, PET9, CEX1, GCN1, DCV1, RPL31B, ULP2, RPL8B, TY1A-MR2, SYT1, TOP1, OCA6, RPL17B, REV3, TDA9, SIP2, ADH4, REG1, GLC3, IDH1, FYV8, KKQ8, NPP1, HXK1, RPS23A,
PPS1, PET111, NAF1, PZF1, MRPL28, SPC105, RHO4, COS10, RPB9, ANR2, YIH1, GLR1, COX15, PPR1, OAR1, MEP2, DOA4, ARL3, SDO1, PRP22, FMP30, VMA9, VTI1, UTP9, LOA1,
IMP2, KEL1, TOP2, SNM1, SHB17, PAD1, ASE1, NOP10, MNN4, PEP5, ISD11, MOT1, TY1A-JR2, PAU5, TPS2, CAN1, NUP82, SMY1, ADY3, MRPL32, TEN1, DDI1, SWT1, EST2, FLO1,
VPS55, DDP1, TNA1, PWP1, ERG3, KSP1, EDC1, YPK2, CNM67, RPS23B, REG2, ESF2, TY1B-LR3, BET1, HXT16, NPR3, MPS1, OPY2, RPL24B, RPS18B, RAD4, HMI1, MKK2, YBP1, SBH1,
RIM8, SAP1, RAD51, OXP1, WSC2, NTA1, AAD6, MHP1, TY1B-PR2, RTN2, MOH1, RPS1A, HOM6, PKH3, LSC2, NAS2, BNA1, CRD1, OPI1, SLM5, CDC10, RTK1, OXR1, TY1B-LR2, ERG9,
RAV1, HEL2, ARO2, MEX67, RLM1, NDD1, UTP11, RUD3, PIP2, CHL4, SPO13, ATG41, PSY2, RPP1A, GIM3, CWH41, UGA4, FRS2, FMP42, NUS1, RSC4, ICY1, RKM4, SLD3, MTC3,
MPC1, ERG7, DSF2, YAE1, CCC2, LPP1, RPL37A, LAA1, RPL6B, TPS1, PUF4, RSF2, DJP1, POP1, DLT1, MUD2, PDC2, SSY5, AIP1, MEI4, COT1, CDC55, FCY2, PEX2, COS12,
GND1, COA6, TY1A-DR5, EST3, SMF1, STT4, NET1, ELA1, TY1B-PL, TGS1, CAF20, MIX14, DCP2, AIM41, TY1B-ML1, PNC1, TSC10, JJJ3, HFM1, PCT1, LRO1, PRY2, TEP1, ATP14, RME1,
CCT6, MZM1, RKM2, ARG82, SRP54, RFX1, RRP12, YCP4, AKR2, ARG8, HIS6, SPG4, ERV29, MET30, PMT6, GAL83, IOC2, SPG3, YPS7, GAS3, DMA2, RTC5, MPS2, POP2, NOP4,
PRB1, GTT1, MRPL16, EEB1, SPO16, CRT10, RPL9B, GLE2, GLC7, KIC1, ERV25, YJR084W, MRX9, HNT3, RPL36B, ARF3, ABF2, MIA40, SIR2, SEC21, GTT3, AIM22, APC2, RPN6, TMA7,
CTF3, RAD6, URB1, GAL2, GAC1, FOX2, BGL2, RDS3, BIO3, IKS1, MLF3, YVC1, ZDS1, ADD37, RPT4, INA22, IES1, RRT7, SDH4, OSW2, FYV7, SEC63, CDC40, MAD3, TOS1,
CUE3, NMD5, PRO1, VMA1, SER2, NRK1, VMA2, CCT3, RRT2, CLB1, SNF11, CBC2, AQY1, MOT3, VPH1, HXK2, CLP1, NGL3, MRX6, NSE4, MPD1, IGO2, USB1, GIM5, ATG17,
STP22, NSE3, CPR2, SRB8, UBP2, MND2, KTR6, ENA5, MTC4, UTP21, VCX1, SND2, RTT107, DSE4, TRX1, MSA1, PSP1, PRP18, SOR2, TOK1, YEH2, CCM1, SSB2, YRB1, ODC2,
GSH1, ATP23, GPB1, FPK1, PDR8, SVP26, LSB1, YET2, PEX29, HSM3, SHR3, KAR3, RDS1, MDY2, RSA1, CBF1, EMC3, TY1A-ER1, TY1A-PR2, RPS0A, MRPL31, FKS3, PPZ2, VTC1, SYO1,
ARC18, MNP1, SKP1, ATE1, CUE5, RPB2, CCZ1, RPS1B, PPH22, SEC3, GLT1, NAT5, HSH49, SEC26, PUP1, FET5, LST7, PDC5, RPS9A, SPF1, KAE1, GRE1, SIZ1, MFB1, TOS2,
RRP9, TY1A-NL1, MSS4, FAR7, BNA5, RAD2, RKM5, PEX12, DBR1, TIR3, VPS4, ESA1, IRC4, MOT2, HXT11, CHC1, EMW1, PMU1, RKM1, MAM3, TFC1, PMR1, SRL3, TAT2, SEC39,
BRL1, PRE5, PUB1, VBA2, CSN9, CLC1, PRS3, LAP3, CNN1, RPL32, RPB7, MDJ1, AIM45, URH1, ARC35, OSH7, SPT3, UME1, EFM1, ICE2, SPC98, RFA3, PPX1, BRO1, PEX31,
SNA4, VMA11, POL5, VPS69, DSF1, CBS1, GDB1, PRP19, RRT13, TIR1, MUB1, IMD3, ATG32, RAD53, LST8, SEC17, GRX4, UBX2, BDP1, AQR1, NAM2, EMP24, CPR8, PUP3, MSE1,
PIN4, FBA1, ALD3, HDA1, ALT1, DOT1, IMA2, SPS19, COS9, RCR2, COS5, TMA17, SRN2, DSN1, CWC25, PHO90, PSF1, GPI10, RHO2, MRC1, ECM29, LEE1, RTG1, SAP30, DOP1,
ADH6, CTR86, OPT1, KAP95, SYC1, CWH43, RPS10A, BSC6, STN1, TIF34, BAG7, VNX1, RNQ1, PEP3, RRP5, AVO2, FEX1, PAU10, DAN4, RIO2, RNA14, DUR1, SHE4, SPC110, TMA20,
TY2B-OR1, CWC27, KAR5, CDC34, UBX7, DSD1, ASC1, TED1, JEN1, AIM19, KGD4, IRE1, PAU2, SLS1, ECM27, PAU4, FUB1, RPL37B, RPC17, RPC25, RPA34, PDI1, ISM1, UPS2, SGM1,
CYS4, SEC7, DBP2, RPN1, RPL20B, AIM11, RBG2, TIF3, PRE9, CBT1, POP6, YHB1, MNT4, UBI4, PFD1, QDR2, SMF2, RIX7, TY1A-ML1, RHO3, ECM5, FMO1, RPS28B, RPL18A, QRI7,
YSC83, RAD54, PRS5, UBC7, TMA19, TUS1, FSF1, PFK27, SPP41, GNA1, GAL11, ULS1, GMH1, YPS5, YCG1, NRP1, ERP3, DHH1, STH1, APS1, TOR2, RAP1, SPO75, ICP55, SPO21,
OST2, RPL4A, EPT1, VMA3, TUF1, DPM1, ULA1, CCT8, VPS29, CAT2, UTP15, LEU3, SWA2, SRP101, MED7, TPT1, VTA1, MDM32, NSI1, PHO5, PES4, TGL5, TFG2, CCS1, IRC21,
YPT1, MCT1, ASK1, TY1A-PR3, RPL18B, UTP6, LGE1, RDS2, HAL5, PCP1, SEC14, LIF1, CTF8, RLP24, TDA5, CDC21, PTR2, DIT1, SGF11, CCW22, YSW1, PAL1, ORC6, PSR2, SVF1,
SDH3, MET5, SRP102, RPL40A, ECM31, RNA15, TUM1, APE1, PAM17, COA1, WRS1, POX1, NOP53, PAU14, ENO2, KRE33, CIN8, MRT4, URK1, GTR1, KIN82, GFA1, DCN1, TRS130, AIM39,
GCR1, OMS1, MCD1, TSC11, YLF2, CSI2, EXO5, UTP25, FAR1, PRP24, ACS2, SMX3, SLK19, GLK1, DSS4, PCL9, DIG1, CRG1, NPR2, VAM10, RRG1, AAT2, MLH3, VPS38, TRM44,
SDP1, GLO2, MRP8, LOC1, NUP84, SSO1, CAB4, ECM32, SNQ2, YMC1, GRX8, DIA4, PET309, CCT7, FET3, SWI5, YKE4, RPL8A, ADH1, VRP1, RPB11, TCD1, MPH3, IRC7, RNR3,
SFC1, COX4, PAC10, GAS4, SPO14, VTH2, ALD4, UBP8, COQ9, ADY4, CTK3, EFM5, KDX1, KAR2, EMC6, COS111, CAT8, DAK1, ATG15, UGX2, IRC22, INA17, KES1, FEX2, ADE13,
MGM1, MEI5, MRPL1, SHY1, SEC62, AIM44, IRC19, LSB3, AIM26, POP4, LAS17, PIL1, TDH2, MIC26, DIB1, GLO4, ORC1, CWP1, HEM14, TY1B-GR3, BMT6, NNF2, CSR2, RPA190, INP1,
ATH1, FAR3, HUG1, AKR1, REE1, KEX2, RIM20, MF(ALPHA)2, TRM112, DGK1, PRE8, CBP1, SWD2, ADE12, MCP1, POR2, SNC2, AIM34, ARL1, ALA1, FMP27, SSO2, NMA111, RLF2, LDB19,
RPS26B, MNS1, TUB2, MIP6, ITR1, LOT6, RPS25A, NOP7, YSP3, CWC21, STE24, DCI1, BUD16, ALB1, TPC1, KRE9, AVL9, TY5B, PAP1, PET122, UBA4, ARH1, VAS1, SNL1, ATG21,
ISC10, UTP13, LCD1, PRY1, PCH2, MDM36, MSH5, ZRT2, RPL24A, QNS1, CIR1, LDB17, TAZ1, CKS1, ASP3-4, PRO2, MRPL50, VPS33, TAF8, SUR7, SHU2, SPS100, MTC2, MCM22, SGO1,
PRE2, RGT2, MPM1, BUG1, ERG11, ENP2, SHU1, XPT1, RBL2, UAF30, MBR1, GRX7, MFG1, SPO77, LSG1, HPC2, MIX17, MGA1, CDC23, MRPL19, MRPS35, CTL1, SYF1, TFS1, GPI19,
RFC2, RTT103, HER2, POM33, NUP157, EMP46, FRE3, SPT4, SAH1, PIR3, RBA50, INP2, CAF16, CYB5, DIC1, ELO1, ELO3, PTP1, CSR1, PUS4, BUB3, QDR1, AST2, YPQ2, GPR1,
MET22, RTC6, POR1, BEM3, LPX1, PEP8, SME1, TIM10, HIS2, PLP1, TY1A-DR3, NRT1, TIF1, APL5, MAM1, YEF1, ATC1, GAD1, SDH8, JJJ1, MHR1, ERV15, MRP1, DBP1, SMK1,
HOF1, RPL7A, SPB1, ATG31, NHX1, PHO87, MAS2, RAD52, BDH2, TPD3, MAL12, FAR10, PSH1, SWI3, NAM7, AUA1, WWM1, PHR1, STB3, PEX13, RPL27B, WHI4, VPS35, DTD1, MPD2,
FAU1, EDE1, RPC40, IMA5, YOR1, RCN1, ZUO1, BRR1, HTD2, TY1A-DR6, GPI14, DIS3, RPL2B, TRX3, PHM7, RPL2A, HXT7, MFA2, TAP42, RPL17A, BFA1, ANB1, MRPL10, RPO41, FLO5,
NUP85, HRT3, MEP3, CLB4, VOA1, LAM4, MYO3, MET2, DID2, PRE7, CDC36, CUE1, TAF2, MSO1, GND2, FUI1, IRC18, PTI1, NIS1, NOT3, APS2, MGA2, EUC1, RRS1, AMN1,
HFD1, ASP3-1, FMP10, RAD30, FIG2, SYF2, MRPL39, PMT1, UPC2, BUD31, IML2, TPO4, DOT6, PAU1, ERG26, SIR1, VPS3, RFM1, BUD22, YTA7, ART10, ERV41, GCS1, TY1A-GR3, HTB1,
RBG1, BUD5, TOM71, GPI2, NUP2, TAF7, LAM6, RPE1, REC114, VPS21, HUA1, POL1, SWI1, IPT1, DPP1, SPG1, YCS4, ROG1, RSB1, PTR3, TIP20, RPC34, TY1B-ML2, RPL39, CYM1,
TAF9, MIG3, SLX9, RSC1, GSY1, BUD7, RIT1, ATG39, RET2, MAK10, ADE3, COX16, STE12, MCH1, HSP26, ALP1, MRPL24, LDB18, TY4A-J, TFA2, SOR1, HEM15, SEM1, LUC7, BAR1,
ARO3, TCB1, IDP1, FMP32, THI11, SPO20, HPM1, DCR2, SKG1, VMS1, GDS1, ARP8, EPL1, SWF1, TPS3, TVP18, PRO3, CDC7, SET6, YMR1, RPL9A, VMA5, VBA3, TAN1, HSF1,
KCS1, ADE8, HSP12, SUA5, SAP155, SPI1, TUB3, GGC1, CIT3, SSA1, BCH1, AIM33, AUS1, UTH1, PSD2, BZZ1, VTC4, ERV14, MNT3, RSF1, RPS27A, MSC7, HFI1, NFS1, MED6,
TAH11, ATP10, COX12, UPS3, SAM2, EXG2, BPL1, ABZ2, EGD1, SEC6, NOP2, MSP1, SHS1, FKS1, SIP4, GEA1, MCM6, DNF3, LHP1, RRF1, HSP33, CHA1, ALG7, EAP1, YJU3,
HUL5, UBP7, SGN1, SPS2, GDH2, SMD3, CKI1, UBC11, UTP5, PDC1, YGK3, NPL6, MSG5, RPL23B, LTP1, LCL3, ISR1, AAD4, AHT1, PMS1, SEC28, AHC1, DET1, TFB4, SBP1,
SHM2, VPS68, RPL21A, PRM10, CRM1, AME1, EBS1, PAN5, SPC19, THG1, SSD1, GEP3, YIP1, EMG1, JID1, VPS17, CBP4, MER1, YPC1, JIP4, ADH3, MAK31, APA2, PXR1, WSC4,
LSB5, NTG2, SRF1, PIF1, LDB16, ERO1, RPL33B, TY2B-GR2, GIR2, DBP3, RNH203, YKU70, SRB6, VPS70, YET3, MTD1, DRN1, CBF5, SPT5, GAL80, AIM18, MDH3, NTC20, RPS12, RPT6,
PEX28, KIN4, ATP8, INN1, GPD2, ATG14, VPS24, PRE4, CGI121, NOP16, ERG28, PIS1, ERJ5, GPM3, CIT1, TVP15, SMA2, TAH1, ADY2, DPH6, BAP3, RSA3, YHK8, AVT2, BCD1,
KTR5, CAM1, DIG2, ARK1, PRM1, RIC1, AAD16, VPS34, MCA1, PHO80, TYW3, AIM20, UIP4, RPS11A, NOC3, PEX10, MOB1, CYR1, AHP1, SPG5, LCB3, MED1, GCD11, PGD1, GZF3,
ELP2, PHB1, AIM32, SER33, CHS1, TRM12, MAL33, RRP14, HEM12, VMA4, QCR10, MLH2, SDH7, DER1, SPC24, TPK2, HSP10, IRC15, DIA1, ARP5, MSL1, DMC1, SCW4, CRC1, CCT2,
SLF1, SLT2, PEX3, KNH1, PUT2, AGX1, PAH1, YPT32, CCT5, CYB2, SNX4, YBT1, TY1B-DR4, ARG7, SOD2, CMR1, ENT4, BUD26, DAP1, PDB1, CDC13, CCW14, TSR2, HRD3, UTR5,
BRE4, LOH1, SPO19, ADH7, MRX8, HNT1, RPS30B, GPP1, CHS5, CYK3, RPS31, CDC50, FRM2, LIA1, HMF1, ADA2, PNT1, PEP12, ACS1, PHO92, MPE1, OCA2, NMD2, YPQ1, GCD7,
REX3, VHS3, SEH1, GAS2, AFG2, LYS12, RSC58, HOT13, RRG8, HGH1, VPS28, OCA1, FLX1, HOP1, NCE101, KTR7, NBP2, CPR3, UBC5, RPL30, ATP19, TRP5, THI12, LEU2, CSC1,
GUT1, NOP13, MRX10, ERG27, ARC15, ECM38, MPA43, YIP3, RIM9, IMO32, RPO21, GRS2, RRP1, COX20, NTF2, ASK10, RSM28, MKK1, SNU71, CTR9, HXT4, HUA2, VPS27, MRD1, ECM4,
RPS0B, AGE2, VHT1, CDA2, SAP185, ATG29, SPO23, BUD28, HXT5, SPT8, SHR5, SED5, ORM1, CAF40, SET4, ZIM17, SEC20, BFR2, DAD1, SEG1, MAS1, FAR8, SSP120, HST2, MSS51,
TRK1, SSK2, DCW1, VMA8, PAU16, LCB1, PRP4, FCP1, ASI1, RPB4, MSK1, LSM5, SSS1, APD1, LSM4, VPS71, EMP47, SEC16, FPR4, PRE10, RPL22B, YTH1, NRD1, RPT1, CEG1,
BUD20, SSK22, HIR2, GCD10, OPI10, LAT1, SKP2, FAS2, BOR1, MDE1, SDS23, HOS2, DPL1, NVJ1, TAX4, HAS1, TRS23, ARV1, TVP38, GLY1, BRP1, SSH1, COS8, VPS54, HUL4,
MEF1, TY1A-DR1, LHS1, DSL1, TY2A-OR2, DPH5, FTR1, FRD1, RPS19A, IPI3, KRE1, RPL26A, RRM3, SIS1, ESP1, OCH1, ERV1, TY1B-PR1, PAN1, RBS1, ERG24, MID1, RIB7, FIR1, RPN5,
SKG6, HO, PRS1, NCP1, TRR1, BST1, TDA3, JEM1, TEX1, NUP53, FIT1, HBT1, TGL2, IRR1, IRC13, TRS31, RSC3, VIP1, BNA6, TY1B-PR3, RPS7A, ERG12, SCD5, BNA3, SLM2,
INM2, TDA10, CSM2, SCW11, HOS3, MSC3, DDR48, RPL29, MTC5, YRF1-2, SPC29, DPB2, PRP5, FIS1, SAK1, RNY1, LSM7, FOL2, TY1A-LR4, STV1, DBP10, YNG1, STE7, RPR2, DRS1,
NSE5, YAP1801, SAM3, NST1, MRPL9, COX6, ARP9, ACL4, SKS1, SMP3, APM4, PEX6, BPH1, ECM7, MRPS5, DPB11, RPL5, ORC4, RPC31, WSS1, MRPL44, KRE28, APC11, SEN15, LAG2,
OCT1, MTC7, SAY1, SSU72, RPD3, SOL1, GPH1, ETT1, PHO85, HOT1, PHO23, RGI1, RBK1, DAK2, SMT3, AIR1, MSB3, GPG1, FSH2, RED1, SIL1, OPI3, TY1A-ER2, ECM11, OSH3,
SUB2, MSN2, AIM17, OTU2, HMRA1, CDC14, SSM4, ALG2, UBP11, CTR1, REH1, HRB1, MAE1, KAR4, CDC16, THO2, HEM1, FRE8, RPC10, SQT1, LEM3, COG6, RDI1, HCH1, HOM3,
PET18, CTA1, RGM1, GEA2, CLB2, RIM13, VMA10, CTH1, HXT6, MIR1, ARF1, CWC2, SNF12, AGC1, PDR16, SEC13, TY1A-H, FUN12, SIN4, YTM1, STE23, YEA4, SWP1, IZH3, ESBP6,
ZWF1, ATG23, ARO10, EMC4, FOB1, HST1, RCY1, SBE22, INP54, JLP2, AIM23, TOS6, BUR2, RTF1, CAF130, TDA1, ECM16, MRPL40, SRM1, ROT2, ARG3, BAT2, NIP7, PIK1, PAU13,
SKO1, DMA1, RSM25, AYR1, SED1, LYS5, BIK1, PFK2, UFD4, RAD16, ARG1, IOC4, TSL1, AGA1, STE20, APE4, HEL1, RRP17, GCV2, STR3, PEX11, RAD27, ULI1, SPP382, PCF11,
VBA4, RGA1, SYS1, DBP9, MEU1, HAP4, MRP20, COX13, PMP3, SHE9, MRH4, RRT6, RPL42A, MSA2, UBP3, UTP22, COS1, MSH4, ATG4, MRX4, SPN1, ERG20, GID7, RPC82, GTS1,
BET3, ARR2, RTR2, RRD1, HEM2, LRS4, RPN10, MATALPHA2, FDH1, SFP1, ICL1, THI4, FBP26, VMA22, MRPL6, TGL3, NAT3, RPL15A, ERR1, TY1A-DR4, PUF3, HYP2, RAD55, THP1, SLD5,
NUP1, NFU1, QCR7, NGG1, TY1B-NL1, KRI1, TY1B-H, RPL11B, TSR4, TAO3, SLP1, BUD13, FAA2, IGD1, CDC28, HEH2, RTS1, TIM18, STB5, EAF3, BUD27, GSC2, SRP21, PCS60, GSP2,
HAP1, PRE6, TEF1, KTR3, APE3, PNS1, RIF1, NTO1, DLD3, TCP1, DCC1, MET14, TY1A-GR2, COX8, PRP43, MMP1, AIM25, NOC2, YRF1-7, RPS2, RPS10B, REX4, SWM1, ALR1, THI2,
CSE4, CTS1, BRF1, KEG1, PPQ1, RAM1, PAN3, RPN9, SPT20, ROG3, UBC1, CSI1, IRC23, BPT1, FKH2, IMH1, STE2, CTP1, SDH1, COS7, YND1, GIC2, KEI1, SLD7, UBC13,
DLS1, FLC3, UGO1, NOP56, GDH3, CDC8, GCN5, ATM1, AHA1, STE4, MAG1, YIP5, DBP6, PAM18, FAP7, TY2B-DR3, INM1, SRP40, LEU4, MTQ1, MRX7, CLF1, YAP3, GWT1, GET4,
DAS2, YPD1, ATG34, LAM5, BUD8, POG1, PST1, BRE2, ARC19, YRF1-1, RHB1, INH1, ADE2, SEC27, CHK1, RGP1, YPT11, SSF1, CRN1, AIM7, SAC3, BEM1, GTO3, SCJ1, MDM31,
SSE1, SRL1, TRX2, STD1, TAF5, FLO11, CBS2, SIS2, FYV5, GSH2, ARA1, TY1B-JR1, APT1, SPT21, RIM15, NMT1, DCG1, ZRT1, MES1, MRPL51, TRE1, AHC2, STE11, PST2, ATP16,
PSO2, PMD1, RPL21B, SPE2, RRT8, CYC2, TRM10, ATP5, RRP15, DST1, YPK9, SPP381, NTR2, ALG13, CST9, STE3, MSH3, NOC4, PAU20, RPS17A, AEP3, COS4, VPS5, CKA1, SRL4,
ALK1, PRM5, GIC1, BOP3, MAD2, URM1, STE6, RSR1, CCH1, SPO73, CDC37, FET4, SMC4, IZH1, TOM70, XKS1, PET130, ROM1, COX9, TIM13, AIR2, YRB2, ZPS1, SIN3, MXR1,
MYO2, KTI12, TES1, TAM41, ELM1, NUP42, SET3, TAF6, VPS51, SAN1, HHT1, PYC2, SPS1, RPA43, PBA1, HEM4, JIP5, VPS41, ROX1, MPC3, RPS29B, UBP10, ELO2, JHD1, GBP2,
RPS5, GPI8, STE18, TY1B-MR1, MNT2, MEP1, UPF3, SHC1, NOP6, HTZ1, FUS2, BER1, GPN3, WHI3, KIN28, MGE1, SBH2, DUN1, COX7, RPS21A, CUP1-1, HEM3, TMN3, ADK2, FRT1,
MRP13, TY1A-PR1, IKI3, CWP2, RSN1, RPS11B, OSM1, GLO3, RSM22, TSR3, SED4, NDJ1, ACM1, CDC26, PIN2, APL6, SEC61, FSH1, PCK1, ABZ1, RML2, ATP22, PPH3, SIW14, PCL7,
RPL34A, SLA2, PDS1, THI7, RPL28, HAP2, PRP42, VPS13, MDM12, BUD17, PCM1, BMT5, YPT31, FYV10, ERG2, SET5, APN2, DIE2, MGR2, GPI1, SIC1, NOT5, RNT1, SEC22, RAD5,
TRM2, PET8, GRX1, CUL3, UBP1, UTP8, QRI5, STO1, RPS18A, ENV9, ALR2, DEG1, BNI4, FZF1, FPS1, OST1, RSM24, ELP6, FCF2, SCP1, ARD1, BRR6, MST1, SKY1, PPM2,
RPL27A, RPS3, SEC9, OPY1, MRX1, ERR2, PIR1, EMP70, COQ4, OAF3, PAF1, SDA1, FYV6, THP3, HSP104, FRE4, CCA1, ALD6, GAB1, HIM1, USO1, YSC84, SCC2, ESC1, STP3,
MRPS18, NUR1, RPL1B, KXD1, RPL41B, PFA3, PPE1, HOR7, MSC1, RPL34B, AXL1, SAS3, NAT2, VAC17, URA5, BUD2, PEX25, PBS2, IRC5, GTF1, VHR1, JAC1, SKG3, SMY2, GAP1,
MRPL13, IRA2, CPR7, AEP1, TDH1, PRP8, STP2, OCA4, IMA4, CAR2, MCM4, NAT4, LCL2, COS2, RPC19, SPT6, SWR1, CRF1, CLU1, CAK1, HSH155, TFC8, LYS21, CEF1, CIN5,
PUP2, PRP3, GUP1, TRS33, SNO1, TAL1, VHC1, AIF1, BOS1, TWF1, PKR1, GYP6, VAM7, RSM19, ABP1, FCY1, CRH1, MSN4, DAL7, EMP65, HSL1, VBA5, MMS21, RPS6B, SMC5,
ALF1, FDH2, ISU1, ALT2, STP1, YFH7, CSL4, ARR3, URA3, ATG11, NCR1, NDE2, SSH4, TOM5, NNK1, ALY2, DNL4, BTS1, ILM1, RPL15B, PUF6, MMT1, RPN2, SEI1, BBC1,
FYV12, MRPS12, MRP51, DIN7, ADH2, YET1, IDP2, DCP1, IMA1, PPN1, JNM1, BIT61, TIM8, ECM25, SDL1, HCR1, RAD57, LIP2, SWS2, MVP1, MDS3, SDT1, LEU5, FOL1, SMD1,
PHO89, SSP2, RPA14, PCA1, RPS30A, RRP4, ASP3-3, UBR2, PGK1, TY1B-JR2, DAL4, MCM10, PHO2, COX19, MSN5, MCK1, URE2, UTR1, UPS1, CDC42, SWE1, SPC97, PEX7, IML1, TPK3,
ANP1, APP1, MLC1, RPL20A, ENB1, TRS65, GAL3, RET1, SOK1, SPS4, BAS1, PCD1, DUG2, NAB3, MDL2, SEN2, RPL4B, MMS2, VMA21, TRM732, ERC1, CDA1, STE50, RRP43, UFD2,
NIT3, SNU56, PBP4, PDE1, TRM9, SAS4, SPC1, MTR3, SKI6, NUP188, SAM4, TRS20, RMD9, CAB1, TOM6, LEA1, CSM1, ECM34, STR2, RCF2, MIG1, TRI1, DDI3, GIT1, NEW1,
RSC2, IME1, MTG2, PGA1, SAF1, TIF4631, TTI2, CIN1, DSE1, FIT3, RLP7, CUE4, RPA135, RLI1, DAN1, DUS1, GIN4, DAL3, CRP1, ARO8, FMP16, PEX15, MAM33, VPS53, FAR11,
PRM8, UBR1, MCM3, RPL16B, NCS6, CKB1, SGD1, UBP15, YHC3, HPA3, MSY1, NOP19, RTN1, RPM2, ROT1, GMC2, EGT2, TY2B-F, VAC7, SAC1, RVB1, PEX27, SNX41, HAL9, BIG1,
CNS1, CUE2, ARG5, WSC3, BRR2, LYS20, AMA1, PCI8, RAD9, RAD1, PDR10, RPL13A, HUT1, ARG2, AAH1, OST3, CDH1, ECM30, KTR2, KAR1, MCD4, PDA1, NOP58, PGC1, MRPS9,
THI13, ARA2, IDS2, CPR1, KOG1, YPT52, BUL2, BOP2, RPS29A, TPI1, CRR1, BNI5, XRS2, MID2, DYN2, NDL1, CUP2, PFK1, SHM1, SEC23, TGL4, ASM4, RSM23, RPS8A, SCL1,
TAD2, RTC2, YRF1-5, RPN3, RPL14A, ICL2, DTR1, SEC65, SRP72, CSM3, URA8, APL3, DSK2, GPM1, VPS9, YCH1, FLC1, SUI3, PUT3, POM34, MRPL22, GAT2, VPS1, FRE1, MSS18,
YHM2, QCR2, RMT2, SSB1, TY2B-DR2, SKN1, MLH1, GPA2, SPS22, COQ6, DOG1, SVL3, RGT1, ABD1, PAC2, ARP3, DNF2, RPL19A, FAD1, NPA3, PCL1, FIT2, FBP1, COS6, MET4,
MTW1, RPL10, TAF13, BET5, RNR4, GNT1, TRP1, NCE103, FMS1, SUN4, PAU24, YME1, MSS11, SMC6, UBX4, PEX4, ELF1, YAF9, TAF4, SUT2, MAL32, NKP2, RAX1, PRM15, FMP41,
FCY21, SOG2, RPS14B, NHA1, BAT1, AFT2, SCM4, OPT2, AMD1, SUB1, YPS1, NDI1, IRC10, ALG8, KAP123, GRE2, IST3, TY1A-GR1, STP4, SLI1, DFM1, HSE1, CCW12, ARF2, ROX3,
NRM1, ARP7, SUL2, GLG2, SAE2, UBA1, CIN2, DIT2, IMA3, TMA64, IFM1, STL1, SSF2, FIN1, RGA2, DML1, PSK2, PIB1, SGV1, LCP5, MIT1, TY3B-G, PKP2, LAM1, AFI1,
CDC39, RPL13B, HIP1, IAH1, ASP1, DOA1, SPR6, RPL40B, RET3, PRI2, EDC3, TBS1, CAC2, MRP2, PFA4, YMD8, RPP1, TOA1, UFO1, TAE1, END3, SBA1, SGF73, SMC1, ISN1,
NUP116, HRD1, HEM13, LYS1, VPS20, BNR1, MRP4, PHM6, HNM1, PDR12, CUR1, GPI13, MRP7, PSF2, AVT4, TY2B-DR1, RMD5, NCE102, ASN2, IFH1, TLG2, IES5, SNU66, TRA1, KRR1,
HOC1, GIM4, RGR1, UBA2, DAL2, PUS6, SPO11, SMB1, JLP1, ISW1, FPR2, ECM12, NAS6, DLD1, RPL19B, MSW1, HLR1, UMP1, DFR1, NUT2, SFG1, ADE17, SEC2, FMP52, MDM20,
SPC3, PEX30, TOD6, SFK1, VPS30, PRM6, ALG11, ADE4, OST4, MRPL4, CST6, IRC25, RRP3, AFR1, TY2B-LR1, MTH1, ATP2, TY1B-NL2, SNF4, ERD2, PRP40, VAB2, PDR15, YCF1, TRS85,
PUT1, SYH1, EHT1, VBA1, BMS1, GPT2, GEX2, CDC73, CAT5, TPM1, THI72, MDR1, CRZ1, SPO74, PMT7, UGA1, UBP5, PET100, AGP2, POL4, PHO86, WAR1, ARG4, BUR6, PHB2,
THP2, PRI1, MTR10, CAP2, CIA1, ATP7, PEX14, UFD1, ASI2, TY1B-DR1, SMA1, URA2, RPN7, NBA1, FLO10, PAA1, COP1, RPL31A, BSD2, TMA16, SLX4, TCB3, ODC1, APC5, TGL1,
MRPL3, INO4, ERG25, IDI1, PET117, YVH1, PWP2, EFM2, MMS1, SSL2, RPL43B, PRD1, IKI1, RIX1, RHO1, CIN4, GSF2, ERS1, VTC2, GOT1, USA1, POL12, PHM8, FAA3, NUP192,
CPA2, SDS24, MRPL23, SNT2, MNN5, IME4, ISU2, RPL33A, PGU1, RIP1, TCO89, NUP49, TIR4, USE1, TY1B-GR2, BMH1, RPL7B, TRM3, TEL2, MOD5, GIS4, YCT1, HMLALPHA1, SUE1, FTH1,
NSA2, TOM20, SST2, PRM3, MTC6, NPP2, MFM1, LIN1, FLC2, SAR1, RPS26A, NPL4, ATG1, ARG80, CSF1, MRPL49, ENP1, CWC23, SUV3, BUD23, DED1, CMP2, RRN3, BIO5, PKP1,
RRP6, YIP4, MIC12, USV1, PTC2, FIG4, DBP7, GDA1, MAG2, CPA1, HAC1, SPO71, VMA6, ATG10, ATG9, TMC1, CSH1, LRG1, ROY1, TAH18, CHO2, ILV6, YHI9, YSY6, IME2,
YDC1, ADI1, NOP14, ENA1, RAD18, GRC3, SLY41, UBX5, ATP15, ECM14, MRPL11, DOM34, UTP14, BSC1, COS3, TUP1, SEG2, RTT105, ZEO1, SNF8, ARO80, YRA1, DYN1, MPC54, HXT17,
ATG19, TBF1, ADE6, TFB2, CHD1, KAP114, TY2A-LR1, ELG1, MTL1, NCB2, API2, NGL1, KRE2, MF(ALPHA)1, RPL14B, ITR2, DAL5, SAL1, GLN1, FMP33, MSD1, ATG5, SRB2, ARN2, RPL25,
JIP3, YEH1, MRPL33, ASF2, PGA2, HMS2, STE14, VAC14, ILV5, SRV2, PDR18, PLB1, FKH1, DUS3, MMT2, CBR1, RIB3, VID27, LYS9, SGS1, YJU2, JHD2, RPL6A, RRN9, FMP48,
PTH1, APM1, MRPL15, FIP1, SNG1, CHS6, RIM21, YHC1, CAF120, FLO8, DAL80, ESS1, SOL3, MRPL8, ECM18, TYE7, YCK1, PMT5, YIM2, TAF12, PRP16, RAD34, RBD2, SRL2, VHS1,
RCN2, MBB1, SIP3, APE2, ISC1, COG8, CAR1, POC4, RSM7, HYR1, NOP9, SUI1, IRS4, RAD26, BUB1, ICS2, IES3, MTR2, RPS16A, SPB4, TLG1, RPL35A, GAT4, PRP28, HHF1,
SPC42, ACE2, NSR1, RRI2, WTM1, YSA1, CYT2, CYS3, RPS27B, RIA1, BOL2, CIT2, SMX2, MSC6, NKP1, RPS24B, ARP6, YME2, BDF2, DOG2, POL31, AIM9, TPK1, SPO1, CDC9,
HXT9, THI73, NHP2, PMP2, IES4, SFB3, TRM5, AAD14, KIP2, AIM4, PDE2, PET123, CUZ1, AGE1, FAL1, ADE5, RNA1, HTA1, DAL1, KEX1, IGO1, FMP40, NIC96, SHE2, STB6,
BUD4, SPL2, BUD6, RAS2, GLC8, OAZ1, RPS9B, PTM1, YIF1, GRH1, RPS20, MSM1, MTR4, TAF11, RMI1, OYE3
